# Hypoproteinemic edema

Organism: Homo sapiens
Source: Human Phenotype Ontology gene annotations

An abnormal accumulation of fluid beneath the skin, or in one or more cavities of the body because of decreased osmotic pressure of plasma (hypoproteinemia).

Genes with this phenotype in their diseases (1):
- TMPRSS15 (transmembrane serine protease 15): congenital enteropathy due to enteropeptidase deficiency (OMIM:226200)

Identifier: HP:0007609
Synonyms: Hypoproteinemic oedema
Parent terms: is a Edema
